PMC2803786__F2
Homo sapiens, Harmonizome dataset PFOCR Pathway Figure Associations 2024

Network analysis of the top 250 predictor genes (Pathway Figure Optical Character Recognition, )

Study: PMC2803786
Link: https://pfocr.wikipathways.org/figures/PMC2803786__F2.html
Set type: pathway
Association: protein-pathway associations extracted from figures in published literature
Measurement: association by literature curation

Genes (25):
- AHR (aryl hydrocarbon receptor)
- AMFR (autocrine motility factor receptor)
- ASCC3 (activating signal cointegrator 1 complex subunit 3)
- CACNA2D2 (calcium voltage-gated channel auxiliary subunit alpha2delta 2)
- CAV2 (caveolin 2)
- CEBPG (CCAAT enhancer binding protein gamma)
- CST3 (cystatin C)
- CXCR4 (C-X-C motif chemokine receptor 4)
- DUSP4 (dual specificity phosphatase 4)
- GBP1 (guanylate binding protein 1)
- HLA-F (major histocompatibility complex, class I, F)
- HSPA4 (heat shock protein family A (Hsp70) member 4)
- HTATSF1 (HIV-1 Tat specific factor 1)
- IRF9 (interferon regulatory factor 9)
- KRT6B (keratin 6B)
- MYCBP (MYC binding protein)
- RHOB (ras homolog family member B)
- SAA1 (serum amyloid A1)
- SRRM2 (serine/arginine repetitive matrix 2)
- SSRP1 (structure specific recognition protein 1)
- SUMO3 (small ubiquitin like modifier 3)
- TAP1 (transporter 1, ATP binding cassette subfamily B member)
- VAMP3 (vesicle associated membrane protein 3)
- VPS16 (VPS16 core subunit of CORVET and HOPS complexes)
- WASL (WASP like actin nucleation promoting factor)
